Cycling B, palatine tonsil.copy
Homo sapiens, Human Reference Atlas ASCT+B tables

Located in: tonsil secondary follicle; germinal center; tonsil germinal center
Organ: palatine tonsil.copy
References: doi:10.1126/sciimmunol.abh3768; doi:10.1101/2022.06.24.497299

Gene markers (10):
ANLN, GTSE1, FAM111B, E2F8, NUF2, KIF4A, NUGGC, MYBL1, CLSPN, CDCA2

Protein markers (3):
CD19, Ki67, MS4A1
